Organism: Homo sapiens
Source: Enrichr library Orphanet Augmented 2021
Set type: genes associated with a disease
Resource: http://www.orphadata.org/

Genes (100):
- ABCC8 (ATP binding cassette subfamily C member 8)
- GPR119 (G protein-coupled receptor 119)
- CRYBA2 (crystallin beta A2)
- GCG (glucagon)
- CHGA (chromogranin A)
- FGFR4 (fibroblast growth factor receptor 4)
- CPA1 (carboxypeptidase A1)
- AQP12A (aquaporin 12A)
- ISL1 (ISL LIM homeobox 1)
- GBX1 (gastrulation brain homeobox 1)
- IRS4 (insulin receptor substrate 4)
- RAB6D (RAB6D, member RAS oncogene family)
- TMEM179 (transmembrane protein 179)
- REG1A (regenerating family member 1 alpha)
- FEV (FEV transcription factor, ETS family member)
- MNX1 (motor neuron and pancreas homeobox 1)
- LBX1 (ladybird homeobox 1)
- PPY (pancreatic polypeptide)
- GPR148 (G protein-coupled receptor 148)
- GATA4 (GATA binding protein 4)
- INSM1 (INSM transcriptional repressor 1)
- PRDM13 (PR/SET domain 13)
- ONECUT2 (one cut homeobox 2)
- BNIP5 (BCL2 interacting protein 5)
- HNF4G (hepatocyte nuclear factor 4 gamma)
- NPC1L1 (NPC1 like intracellular cholesterol transporter 1)
- KIF1A (kinesin family member 1A)
- C2orf72 (chromosome 2 open reading frame 72)
- BARHL2 (BarH like homeobox 2)
- EPHA8 (EPH receptor A8)
- REG1CP (regenerating family member 1 gamma, pseudogene)
- TOX3 (TOX high mobility group box family member 3)
- VWA5B2 (von Willebrand factor A domain containing 5B2)
- ATOH1 (atonal bHLH transcription factor 1)
- EPHA10 (EPH receptor A10)
- ALKAL1 (ALK and LTK ligand 1)
- AQP12B (aquaporin 12B)
- NALF2 (NALCN channel auxiliary factor 2)
- FOXA3 (forkhead box A3)
- MYO3A (myosin IIIA)
- SOWAHA (sosondowah ankyrin repeat domain family member A)
- KIF12 (kinesin family member 12)
- CPA2 (carboxypeptidase A2)
- MAPK8IP2 (mitogen-activated protein kinase 8 interacting protein 2)
- TTR (transthyretin)
- PRSS1 (serine protease 1)
- RIPPLY2 (ripply transcriptional repressor 2)
- GC (GC vitamin D binding protein)
- HNF1A (HNF1 homeobox A)
- IHH (Indian hedgehog signaling molecule)
- FGF19 (fibroblast growth factor 19)
- CTRB1 (chymotrypsinogen B1)
- REG3A (regenerating family member 3 alpha)
- CFC1 (cryptic, EGF-CFC family member 1)
- PTF1A (pancreas associated transcription factor 1a)
- SOX9 (SRY-box transcription factor 9)
- POU4F2 (POU class 4 homeobox 2)
- CDK5R2 (cyclin dependent kinase 5 regulatory subunit 2)
- ATOH7 (atonal bHLH transcription factor 7)
- KCNQ2 (potassium voltage-gated channel subfamily Q member 2)
- CDX2 (caudal type homeobox 2)
- INS (insulin)
- PNLIPRP2 (pancreatic lipase related protein 2 (gene/pseudogene))
- SYCN (syncollin)
- SCGN (secretagogin, EF-hand calcium binding protein)
- PDIA2 (protein disulfide isomerase family A member 2)
- PRSS3P2 (PRSS3 pseudogene 2)
- EN2 (engrailed homeobox 2)
- EFNA2 (ephrin A2)
- CELF3 (CUGBP Elav-like family member 3)
- PDX1 (pancreatic and duodenal homeobox 1)
- UNCX (UNC homeobox)
- CKMT1B (creatine kinase, mitochondrial 1B)
- PNLIP (pancreatic lipase)
- HMX1 (H6 family homeobox 1)
- MUC3A (mucin 3A, cell surface associated)
- C1QL1 (complement C1q like 1)
- PAX2 (paired box 2)
- ISX (intestine specific homeobox)
- FOXA2 (forkhead box A2)
- CAMSAP3 (calmodulin regulated spectrin associated protein family member 3)
- TM4SF4 (transmembrane 4 L six family member 4)
- NOL4 (nucleolar protein 4)
- POM121L2 (POM121 transmembrane nucleoporin like 2)
- HELT (helt bHLH transcription factor)
- SST (somatostatin)
- KCNK16 (potassium two pore domain channel subfamily K member 16)
- CELA3A (chymotrypsin like elastase 3A)
- GSTM3P1 (glutathione S-transferase mu 3 pseudogene 1)
- RNF128 (ring finger protein 128)
- USH1C (USH1 protein network component harmonin)
- DDC (dopa decarboxylase)
- HCN4 (hyperpolarization activated cyclic nucleotide gated potassium channel 4)
- MSI1 (musashi RNA binding protein 1)
- REG3G (regenerating family member 3 gamma)
- RFX6 (regulatory factor X6)
- SYT13 (synaptotagmin 13)
- KCNB2 (potassium voltage-gated channel subfamily B member 2)
- MYT1 (myelin transcription factor 1)
- TLX1 (T cell leukemia homeobox 1)

Gene list: Partial pancreatic agenesis ORPHA:2805
